adult lateral horn type II neuron
Drosophila melanogaster, FlyBase phenotype annotations (phenotypic class, or the anatomical structure affected)

Neuron of the adult lateral horn that has dendrites in the dorsolateral lateral horn and projects to the superior lateral protocerebrum and whose cell body is anterior and ventrolateral to the lateral horn. These neurons are activated by olfactory stimuli of a more selective range than lateral horn type I, and receive input from the antennal lobe projection neuron DP1m adPN.

Identifier: FBbt:00110877
Parent terms: is a olfactory system neuron; is a adult lateral horn neuron; part of adult brain

Genes whose perturbation gives this phenotype (2):
- Ir64a (Ionotropic receptor 64a): Ir64a<MB05283> PMID:24362761
- Orco (Odorant receptor co-receptor): Orco<2> PMID:24362761
